Organism: Homo sapiens
Source: Gene Ontology annotations
Aspect: biological process
Evidence codes: IEA electronic annotation

Genes annotated directly (3):
- CD4 (CD4 molecule): involved in, IEA
- PITX3 (paired like homeodomain 3): involved in, IEA
- SIGMAR1 (sigma receptor chaperone 1): involved in, IEA

GO term: response to methamphetamine hydrochloride
Any process that results in a change in state or activity of a cell or an organism (in terms of movement, secretion, enzyme production, gene expression, etc.) as a result of a methamphetamine hydrochloride stimulus.
Identifier: GO:1904313
Synonyms: response to methamphetamine HCL
Parent terms: is a response to amine
